Gene set: Ulna and fibula absence of with severe limb deficiency
Species: Homo sapiens
Database: Enrichr library Rare Diseases AutoRIF ARCHS4 Predictions
Set type: genes associated with a disease
Resource: https://amp.pharm.mssm.edu/geneshot/

Genes (200):
ABCA12, AC007875.2, AC109815.2, ACER2, ADGRF4, AGMO, ALS2CL, AMD1P2, ANXA8, ANXA8L1, AQP3, AREG, ARHGEF16, ARHGEF34P, ARHGEF5, ARSH, BAIAP2L1, BAMBI, BCAM, BNC1, C1orf116, C6orf132, CALML3, CAPN1, CAPSL,
CBLC, CCDC144A, CCDC144BP, CCDC144CP, CCDC162P, CCDC8, CDC42BPG, CDH1, CDH3, CELSR1, CEP170B, CERS3, CFAP263, CLCA2, CLDN1, CNOT12, COL17A1, COPRS, CPA4, CRB3, CRYBG2, CTDSPL, CYP2G1P, CYS1, DAW1,
DCDC2, DDR1, DNAI7, DSC2, DSC3, DSG2, DSG3, DSP, DUOX1, DUOXA1, EDAR, EFNB1, EFNB3, EHF, ENPP7P14, EPHA2, EPS8L1, ESRP1, EVPL, FAT2, FERMT1, FGFBP1, GJB2, GJB3, GJB4,
GJB5, GNAT3, GOLGA2P5, GPR15, GPR87, GRHL3, H3C8, HAS3, HES2, HMGB1P25, HR, IFFO2, IGFL2, IGFL3, IL20RB, INAVA, IRF6, ITGA2, ITGA6, ITGB4, ITGB6, JAG1, JAG2, JUP, KCNJ16,
KCTD1, KCTD11, KIAA1671, KLF5, KLK10, KLK5, KLK7, KRT14, KRT15, KRT16, KRT16P3, KRT5, KRT6A, KRT6B, KRT75, KRT8P8, L3MBTL4, LAD1, LAMA3, LAMA5, LAMB3, LAMC2, LSM3P2, LSR, MAB21L4,
ME2P1, MICALL1, MMP10, MST1R, MSX2, MUC15, MYO1B, MYO1H, MYO5B, NANOS1, NECTIN1, NHSL3, NOTUM, OPRM1, OR2T3, PATJ, PERP, PKP1, PKP3, PLCH2, PNLIPRP3, PPL, PPP1R13L, PROM2, PRSS22,
PSMA6P4, PTHLH, PTPN3, RAB25, RHOD, RIPK4, RNF43, RP11-15E1.6, RP11-160N1.11, RP11-433O3.1, RP11-530N7.2, RP11-807H22.5, RP11-83M16.4, S100A14, SACK1G, SACK1H, SCNN1A, SDC1, SEMA3F, SERINC2, SERPINB5, SF3A3P2, SFN, SH2D4A, SLC1A5,
SOX15, SPAG11A, SPATA31D4, SPINT1, SSX6P, ST14, TACSTD2, TANC1, TENM2, TFCP2L1, TINAGL1, TNS4, TP63, TPT1P1, TRIM29, TRIM7, TTC6, UMOD, USP43, WWC1, YAP1, ZBTB7C, ZNF471, ZNF702P, ZNRF3
